Organism: Caenorhabditis elegans
Source: Gene Ontology annotations
Aspect: biological process
Evidence codes: IBA biological aspect of ancestor; IDA direct assay

Genes annotated directly (4):
- acr-2 (Acetylcholine receptor subunit beta-type acr-2): involved in, IDA PMID:20027209
- acr-3 (Acetylcholine receptor subunit beta-type acr-3): involved in, IDA PMID:20027209
- unc-38 (Acetylcholine receptor subunit alpha-type unc-38): involved in, IDA PMID:20027209
- unc-63 (Acetylcholine receptor subunit alpha-type unc-63): involved in, IDA PMID:20027209

Genes annotated directly: involved in, IBA (6):
unc-2 ocr-4 egl-19 ocr-3 ocr-2 ocr-1

GO term: calcium ion import across plasma membrane
The directed movement of calcium ions from outside of a cell, across the plasma membrane and into the cytosol.
Identifier: GO:0098703
Synonyms: calcium ion import into cell; calcium ion uptake into cell
Parent terms: is a calcium ion import; is a calcium ion transmembrane import into cytosol; is a inorganic cation import across plasma membrane; is a calcium ion import into cytosol
